Organism: Candidozyma auris
Source: Gene Ontology annotations
Aspect: cellular component
Evidence codes: IEA electronic annotation

Genes annotated directly (3):
- B9J08_000628: located in, IEA
- B9J08_000752: located in, IEA
- B9J08_003876: located in, IEA

GO term: heterochromatin island
A region of facultative heterochromatin formed dynamically at specific loci in response to environmental signals, independently of RNAi.
Identifier: GO:1990342
Parent terms: is a heterochromatin
